negative regulation of neurotransmitter secretion
Bos taurus, Gene Ontology annotations

Any process that stops, prevents, or reduces the frequency, rate or extent of the regulated release of a neurotransmitter.

Identifier: GO:0046929
Synonyms: down regulation of neurotransmitter secretion; down-regulation of neurotransmitter secretion; downregulation of neurotransmitter secretion
Parent terms: is a regulation of neurotransmitter secretion; is a negative regulation of neurotransmitter transport; is a negative regulation of secretion by cell
Regulates: negatively regulates neurotransmitter secretion
Aspect: biological process
Evidence codes: IEA electronic annotation; ISS sequence or structural similarity

Genes annotated directly (2):
- PNKD (PNKD metallo-beta-lactamase domain containing): involved in, IEA
- GNAO1 (G protein subunit alpha o1): involved in, ISS
